Organism: Gallus gallus
Source: Gene Ontology annotations
Aspect: molecular function
Evidence codes: IEA electronic annotation

Genes annotated directly (1):
- SIRT4 (sirtuin 4): enables, IEA

GO term: lipoamidase activity
Catalysis of the reaction: H2O + N(6)-[(R)-lipoyl]-L-lysyl-[lipoyl-carrier protein] = (R)-lipoate + L-lysyl-[lipoyl-carrier protein].
Identifier: GO:0061690
Synonyms: lipoyl-X-hydrolase
Parent terms: is a hydrolase activity, acting on carbon-nitrogen (but not peptide) bonds, in linear amides
